Set: MAPK13
Species: Homo sapiens
Database: Harmonizome dataset Pathway Commons Protein-Protein Interactions
Description: mitogen-activated protein kinase 13. This gene encodes a member of the mitogen-activated protein (MAP) kinase family. MAP kinases act as an integration point for multiple biochemical signals, and are involved in a wide variety of cellular processes such as proliferation, differentiation, transcription regulation and development. The encoded protein is a p38 MAP kinase and is activated by proinflammatory cytokines and cellular stress. Substrates of the encoded protein include the transcription factor ATF2 and the microtubule dynamics regulator stathmin. Alternatively spliced transcript variants have been observed for this gene. [provided by RefSeq, Jul 2012] (NCBI Entrez Gene Database, 5603)
Link: http://www.ncbi.nlm.nih.gov/gene/5603
Set type: interacting protein
Association: protein-protein associations from low-throughput or high-throughput protein-protein interaction data
Measurement: association by data aggregation

Genes (586):
ABI1, ABR, ACAP2, ACSF2, ADRM1, AGK, AHCY, AKIP1, ALDOA, ANAPC7, ANKFY1, ANKLE2, ANXA6, ANXA9, AP1S1, AP2A1, AP2A2, AP2B1, AP2M1, AP3B1, AP3D1, AP3M1, AP3S1, APP, APPL2,
ARAF, ARAP3, ARCN1, ARF3, ARF6, ARFGEF1, ARFGEF2, ARFRP1, ARHGAP1, ARHGAP17, ARHGAP18, ARHGAP8, ARHGEF1, ARHGEF10L, ARHGEF2, ARHGEF26, ARL15, ARL2, ARL5A, ARL6IP1, ARL8B, ATF2, ATG3, ATP5F1A, ATP6V0C,
ATP6V1A, ATP6V1B2, ATP6V1C2, ATP6V1D, ATP6V1E1, ATP6V1H, ATR, BAIAP2, BCAP31, BIN1, BLOC1S1, BLOC1S2, BLOC1S4, BNIP1, CAB39, CACYBP, CALM1, CALR, CANX, CASK, CBR1, CCND3, CCT2, CCT3, CCT4,
CCT5, CCT6A, CCT8, CDC23, CDC42, CDC42BPB, CDC42BPG, CDC42SE2, CDIPT, CDK1, CDK11A, CDK5, CHEK1, CHMP6, CHP1, CHRNA7, CIB1, CISD2, CKAP5, CKB, CLASP2, CLCN7, CLN5, CLPB, CLTA,
CLTC, COG3, COG4, COG5, COPB1, COPB2, COPE, COPZ1, CPLX1, CSNK1D, CSNK2A2, CTSA, CUX1, DCTN2, DDIT3, DDX1, DDX3X, DGKQ, DHX9, DIAPH1, DNM1L, DOCK1, DOCK5, DOP1B, DTNBP1,
DUSP10, DUSP3, DYNC1I2, DYNC1LI1, DYNC1LI2, DYNLL1, DYNLRB1, ECSIT, EEF1A1, EEF1B2, EEF1D, EEF2, EEF2K, EGFR, EHD1, EHD4, EIF4A1, EIF5B, ELK1, ELMO3, ENO1, EPB41L2, EPB41L5, EPHB2, EPRS1,
ERBB3, ERBIN, ERGIC1, ERGIC2, ERLIN2, EXOC1, EXOC2, EXOC3, EXOC4, EXOC5, EXOC6, EXOC7, EXOC8, EXPH5, FASN, FERMT1, FGD3, FGD4, FGF12, FGF13, FIG4, FLII, FNBP1L, FOS, FPR1,
FUS, G3BP1, GADD45GIP1, GALC, GANAB, GAPDH, GAPVD1, GBA1, GBF1, GDI2, GFM1, GM2A, GNA11, GNAQ, GOLGA7, GOLIM4, GOLPH3, GOLPH3L, GOLT1B, GOPC, GOSR1, GOSR2, GPRC5A, GPX4, GRK2,
GRTP1, GSK3B, GTPBP1, H1-2, H1-4, HAUS1, HAUS3, HAX1, HGS, HIP1, HIP1R, HLA-B, HNRNPA1, HNRNPK, HOOK1, HOOK2, HSP90B1, HSPA5, HTRA2, HTT, IFNG, IFNGR1, IFNGR2, IGF2BP2, ILF3,
ILK, IQGAP1, IRF9, IST1, ITPK1, JAK1, JAK2, JUN, KHDRBS1, KIF11, KIF5B, KLC1, KLC2, KLC4, KNTC1, LAMP1, LAMP2, LAMTOR3, LANCL1, LDHA, LDHB, LEMD3, LIN7C, LRBA, LSG1,
LYN, MAD2L1, MAP1S, MAP2K2, MAP2K3, MAP2K4, MAP2K6, MAP3K4, MAP3K7, MAP3K7CL, MAPK1, MAPK14, MAPK3, MAPK8, MAPK8IP2, MAPKAPK2, MAPKAPK3, MAPKAPK5, MAPT, MARCKS, MAX, MBP, MCM2, MDH2, MEF2C,
MKNK1, MKNK2, MOB1B, MON2, MOSPD2, MTOR, MVB12A, MVP, MYC, MYO6, MYOF, NAAA, NAGLU, NAP1L4, NAPA, NAPG, NASP, NCAPG, NCSTN, NEDD1, NEK6, NEK9, NEU1, NF1, NF2,
NIBAN2, NKIRAS2, NONO, NRAS, NSF, NUCLEOLIN, NUDC, OSBP, OSBPL11, OSBPL3, OSBPL8, OXSR1, PABPC1, PACSIN2, PAICS, PARP1, PCTP, PCYOX1, PDCD4, PDIA3, PDIA6, PDS5A, PDS5B, PDZD8, PFN1,
PGAM1, PGAM5, PGK1, PHGDH, PHLDA2, PHLDA3, PICK1, PIK3R1, PIK3R4, PITPNA, PITPNM1, PKM, PLA2G4A, PLEK2, PLEKHA1, PLEKHF2, PLIN3, PLS3, PMF1, PPA1, PPM1B, PPP1CA, PPP2R1B, PPP2R2A, PPT1,
PRDX6, PRKAA1, PRKAB1, PRKAG1, PRKAR2A, PRKD1, PRKDC, PSAP, PSEN1, PTK2, PTK2B, PTP4A1, PTPN1, PTPN6, PTPN9, RAB13, RAB18, RAB1A, RAB1B, RAB20, RAB21, RAB25, RAB2A, RAB35, RAB3GAP2,
RAB43, RAB5A, RAB5B, RAB7A, RAB8A, RAB9A, RABL2A, RAC1, RALA, RALB, RAN, RANBP1, RANGAP1, RAP1A, RAP1GDS1, RAP2B, RB1, RBX1, REPS1, RHEB, RHOA, RHOF, RHOG, RHOT1, RHOT2,
RIC8A, RIN1, RINT1, RMND1, ROCK1, RPLP2, RPS14, RPS3, RPS6KA1, RPS6KA3, RPS6KA4, RPS6KA5, RRAS, RRAS2, RSU1, RUFY1, SACM1L, SCAMP1, SCAMP2, SCAMP3, SCAMP4, SCARB2, SCFD2, SCYL1, SDF4,
SEC22B, SEC31A, SEC61A1, SEC61B, SEC61G, SEL1L, SELENBP1, SEPTIN10, SEPTIN11, SEPTIN2, SEPTIN7, SEPTIN8, SEPTIN9, SERBP1, SFPQ, SFT2D2, SGK3, SH2D3A, SH3BP1, SH3GL2, SH3GLB1, SH3GLB2, SHD, SIGMAR1, SKP1,
SLC30A9, SMAD2, SMAD4, SMC1A, SMC3, SMC4, SNAP23, SNAP29, SNAPIN, SNF8, SNTB2, SNX1, SNX12, SNX13, SNX14, SNX15, SNX17, SNX2, SNX27, SNX3, SNX4, SNX5, SNX6, SNX7, SNX8,
SNX9, SPC25, STAM, STARD7, STAT1, STAT3, STAT5A, STAT5B, STAT6, STEAP3, STIP1, STK38, STK39, STMN1, STOML2, STX12, STX17, STX18, STX3, STX4, STX5, STX7, STXBP2, STXBP3, SYK,
SYNJ2BP, TAB1, TAF15, TAGLN2, TAOK1, TAOK3, TAP1, TAP2, TBC1D1, TBC1D10B, TBC1D15, TBC1D17, TBC1D4, TBC1D9B, TELO2, TFG, TGFBRAP1, TJP2, TLN1, TM9SF1, TMED1, TMPO, TNFAIP8, TNK1, TP53,
TP63, TP73, TRAPPC3, TRAPPC4, TRAPPC5, TRIM28, TSC1, TSG101, TTC19, TTI1, TUBGCP2, TXLNA, UBA1, UBC, UNC93B1, URGCP, USE1, USO1, USP9X, VAC14, VAMP3, VAPA, VAPB, VASP, VCP,
VPS11, VPS16, VPS18, VPS25, VPS26A, VPS28, VPS29, VPS33A, VPS33B, VPS35, VPS36, VPS37B, VPS39, VPS45, VPS51, VPS52, VRK1, VTA1, WASH2P, WASHC4, WASHC5, WDFY1, WDFY3, WLS, XPO4,
XPO7, XPOT, XRCC6, YBX1, YIF1A, YKT6, YWHAB, YWHAZ, ZFPL1, ZW10, ZWILCH
